PRKCH (protein kinase C eta)
Homo sapiens, KEA3, HIPPIE library

Content: binding partners from HIPPIE

Interacting proteins (33):
- ACTB (actin beta)
- ACTG1 (actin gamma 1)
- AKAP13 (A-kinase anchoring protein 13)
- ARAF (A-Raf proto-oncogene, serine/threonine kinase)
- BANP (BTG3 associated nuclear protein)
- BCAR1 (BCAR1 scaffold protein, Cas family member)
- CDK2 (cyclin dependent kinase 2)
- F11R (F11 receptor)
- FYN (FYN proto-oncogene, Src family tyrosine kinase)
- GSK3A (glycogen synthase kinase 3 alpha)
- HSP90AA1 (heat shock protein 90 alpha family class A member 1)
- HSP90AB1 (heat shock protein 90 alpha family class B member 1)
- ITGB2 (integrin subunit beta 2)
- JAM3 (junctional adhesion molecule 3)
- MGMT (O-6-methylguanine-DNA methyltransferase)
- NFE2L2 (NFE2 like bZIP transcription factor 2)
- NUMB (NUMB endocytic adaptor protein)
- OCLN (occludin)
- PARD6A (par-6 family cell polarity regulator alpha)
- PLEC (plectin)
- PPP1R14A (protein phosphatase 1 regulatory inhibitor subunit 14A)
- PRKCA (protein kinase C alpha)
- PRKCD (protein kinase C delta)
- PRKCH (protein kinase C eta)
- PRKCQ (protein kinase C theta)
- PRKD1 (protein kinase D1)
- PTPN11 (protein tyrosine phosphatase non-receptor type 11)
- RAF1 (Raf-1 proto-oncogene, serine/threonine kinase)
- RIPK4 (receptor interacting serine/threonine kinase 4)
- SRC (SRC proto-oncogene, non-receptor tyrosine kinase)
- TSLIG1 (tRNA splicing ligase complex subunit 1)
- VCAM1 (vascular cell adhesion molecule 1)
- VHL (von Hippel-Lindau tumor suppressor)
